GO term: exon-exon junction complex
Species: Caenorhabditis elegans
Database: Gene Ontology annotations
Description: A multi-subunit complex deposited by the spliceosome upstream of messenger RNA exon-exon junctions. The exon-exon junction complex provides a binding platform for factors involved in mRNA export and nonsense-mediated mRNA decay.
Identifier: GO:0035145
Synonyms: EJC; exon junction complex
Parent terms: is a nuclear protein-containing complex
Child terms with annotated genes: exon-exon junction subcomplex mago-y14 (1)
Aspect: cellular component
Evidence codes: IBA biological aspect of ancestor; IEA electronic annotation

Genes annotated directly (5):
- casc-3 (Protein CASC3): part of, IEA; IBA
- mag-1 (Protein mago nashi homolog): part of, IEA
- rnp-4 (RNA-binding protein rnp-4): part of, IBA
- smg-3 (MIF4G domain-containing protein): part of, IBA
- T20G5.9 (Partner of Y14 and mago): part of, IBA
